Organism: Saccharomyces cerevisiae S288C
Source: Saccharomyces Genome Database phenotype annotations

Genes whose perturbation gives this phenotype (1):
- BUB2 (Bub2p): null, classical genetics PMID:15936280

Phenotype: viability: normal (cincreasin)
Parent terms: is a viability: normal
